RNA splicing (GO:0008380)
Saccharomyces cerevisiae, YeastEnrichr library GO Biological Process 2018

Set type: genes annotated to a Gene Ontology biological process

Genes (11):
MRS3, AI4, BUD31, PRP2, BI2, CWC24, YSH1, SLU7, UBP8, PRP4, CCM1
